# GOMF_CALMODULIN_DEPENDENT_PROTEIN_PHOSPHATASE_ACTIVITY

Organism: Mus musculus
Source: MSigDB 2026.2.Mm, GO molecular function

calmodulin-dependent protein phosphatase activity

Members (5):
Ppm1a Ppm1f Ppp3ca Ppp3cb Ppp3cc

Exact source: GO:0033192
